Organism: Homo sapiens
Source: miEAA, NPInter precursor

microRNAs (5):
- hsa-mir-30c-1
- hsa-mir-6807
- hsa-mir-196a-2
- hsa-mir-98
- hsa-mir-150

microRNA set: NONHSAG013145
